mirror movements 3
Homo sapiens, Rat Genome Database disease ontology annotations

A congenital mirror movement disorder that has material basis in homozygous mutation in the DNAL4 gene on chromosome 22q13.

Identifier: DOID:0070639
Synonyms: MRMV3
Parent terms: is a autosomal recessive disease; is a congenital mirror movement disorder; is a Dyskinesias
Evidence codes: IAGP association of genotype and phenotype

Genes annotated directly (1):
- DNAL4 (dynein axonemal light chain 4): IAGP from ClinVar; IAGP from OMIM
